# HCK (HCK proto-oncogene, Src family tyrosine kinase)

Organism: Homo sapiens
Source: KEA3, Cheng.KSIN library
Content: kinase-substrate interactions compiled by Cheng and colleagues

Substrates (10):
- ABL1 (ABL proto-oncogene 1, non-receptor tyrosine kinase)
- ADAM15 (ADAM metallopeptidase domain 15)
- BCR (BCR activator of RhoGEF and GTPase)
- CBL (Cbl proto-oncogene)
- ELMO1 (engulfment and cell motility 1)
- HLCS (holocarboxylase synthetase)
- QKI (QKI, KH domain containing RNA binding)
- RAPGEF1 (Rap guanine nucleotide exchange factor 1)
- STAT5B (signal transducer and activator of transcription 5B)
- WAS (WASP actin nucleation promoting factor)
